microRNA set: TIGAR
Species: Homo sapiens
Database: miEAA, NPInter mature

microRNAs (1):
hsa-miR-193b-3p
